# Arrhinencephaly

Organism: Homo sapiens
Source: Human Phenotype Ontology gene annotations

A defect of development of the brain characterized by congenital absence of the part of the brain that includes the olfactory bulbs, tracts, and other structures associated with the sense of smell.

Genes with this phenotype in their diseases (35):
- ADAR (adenosine deaminase RNA specific): Aicardi-Goutières syndrome (ORPHA:51, very frequent)
- ARVCF (ARVCF delta catenin family member): 22q11.2 deletion syndrome (ORPHA:567, occasional)
- ATP6V1B2 (ATPase H+ transporting V1 subunit B2): DOORS syndrome (ORPHA:79500, very rare)
- CHD7 (chromodomain helicase DNA binding protein 7): CHARGE syndrome (OMIM:214800, 11/144)
- COMT (catechol-O-methyltransferase): 22q11.2 deletion syndrome (ORPHA:567, occasional)
- CPLANE1 (ciliogenesis and planar polarity effector complex subunit 1): orofaciodigital syndrome type 6 (OMIM:277170, 1/12)
- FANCB (FA complementation group B): VACTERL with hydrocephalus (ORPHA:3412, occasional)
- FIG4 (FIG4 phosphoinositide 5-phosphatase): Yunis-Varon syndrome (OMIM:216340); Yunis-Varon syndrome (ORPHA:3472, frequent)
- FUZ (fuzzy planar cell polarity protein): Caudal regression syndrome (ORPHA:3027, occasional)
- GLI3 (GLI family zinc finger 3): Pallister-Hall syndrome (ORPHA:672, very rare)
- GP1BB (glycoprotein Ib platelet subunit beta): 22q11.2 deletion syndrome (ORPHA:567, occasional)
- HIRA (histone cell cycle regulator): 22q11.2 deletion syndrome (ORPHA:567, occasional)
- HYLS1 (HYLS1 centriolar and ciliogenesis associated): Hydrolethalus (ORPHA:2189, occasional); hydrolethalus syndrome 1 (OMIM:236680)
- IFIH1 (interferon induced with helicase C domain 1): Aicardi-Goutières syndrome (ORPHA:51, very frequent)
- JMJD1C (jumonji domain containing 1C): 22q11.2 deletion syndrome (ORPHA:567, occasional)
- KIF14 (kinesin family member 14): lethal fetal cerebrorenogenitourinary agenesis/hypoplasia syndrome (OMIM:616258, 1/2); microcephaly 20, primary, autosomal recessive (OMIM:617914, 1/8)
- KIF7 (kinesin family member 7): Hydrolethalus (ORPHA:2189, occasional)
- LSM11 (LSM11, U7 small nuclear RNA associated): Aicardi-Goutières syndrome (ORPHA:51, very frequent)
- PIGA (phosphatidylinositol glycan anchor biosynthesis class A): multiple congenital anomalies-hypotonia-seizures syndrome 2 (OMIM:300868, 1/1)
- RNASEH2A (ribonuclease H2 subunit A): Aicardi-Goutières syndrome (ORPHA:51, very frequent)
- RNASEH2B (ribonuclease H2 subunit B): Aicardi-Goutières syndrome (ORPHA:51, very frequent)
- RNASEH2C (ribonuclease H2 subunit C): Aicardi-Goutières syndrome (ORPHA:51, very frequent)
- RNU7-1 (RNA, U7 small nuclear 1): Aicardi-Goutières syndrome (ORPHA:51, very frequent)
- RREB1 (ras responsive element binding protein 1): 22q11.2 deletion syndrome (ORPHA:567, occasional)
- SAMHD1 (SAM and HD domain containing deoxynucleoside triphosphate triphosphohydrolase 1): Aicardi-Goutières syndrome (ORPHA:51, very frequent)
- SEC24C (SEC24 homolog C, COPII component): 22q11.2 deletion syndrome (ORPHA:567, occasional)
- SF3B4 (splicing factor 3b subunit 4): Acrofacial dysostosis, Rodríguez type (ORPHA:1788, frequent)
- SMOC1 (SPARC related modular calcium binding 1): Microphthalmia with limb anomalies (ORPHA:1106, occasional)
- TBC1D24 (TBC1 domain family member 24): DOORS syndrome (ORPHA:79500, very rare)
- TBX1 (T-box transcription factor 1): 22q11.2 deletion syndrome (ORPHA:567, occasional)
- TCTN3 (tectonic family member 3): Joubert syndrome 18 (OMIM:614815, 1/8)
- TREX1 (three prime repair exonuclease 1): Aicardi-Goutières syndrome (ORPHA:51, very frequent)
- UFD1 (ubiquitin recognition factor in ER associated degradation 1): 22q11.2 deletion syndrome (ORPHA:567, occasional)
- VAC14 (VAC14 component of PIKFYVE complex): Yunis-Varon syndrome (ORPHA:3472, frequent)
- VANGL1 (VANGL planar cell polarity protein 1): Caudal regression syndrome (ORPHA:3027, occasional)

Identifier: HP:0002139
Synonyms: Arhinencephaly
Parent terms: is a Abnormal forebrain morphology
